hereditary spastic paraplegia 11
Danio rerio, Alliance of Genome Resources disease annotations

A hereditary spastic paraplegia that has material basis in mutation in the SPG11 gene on chromosome 15q21.

Identifier: DOID:0110764
Synonyms: autosomal recessive spastic paraplegia 11; autosomal recessive spastic paraplegia complicated with thin corpus callosum; autosomal recessive spastic paraplegia type 11; autosomal recessive spastic paraplegia with mental impairment and thin corpus callosum; Hsp-Tcc; Nakamura-Osame syndrome
Parent terms: is a autosomal recessive disease; is a intellectual disability; is a syndrome; is a hereditary spastic paraplegia; is a Agenesis of Corpus Callosum
Evidence codes: IEA electronic annotation

Associated genes (1):
- spg11 (SPG11 vesicle trafficking associated, spatacsin): implicated via orthology, IEA based on SPG11 (Hsa), Spg11 (Mmu)
